# Van Den Bosch syndrome

Organism: Homo sapiens
Source: Enrichr library Rare Diseases AutoRIF Gene Lists
Set type: genes associated with a disease
Resource: https://amp.pharm.mssm.edu/geneshot/

Genes (52):
- POLG (DNA polymerase gamma, catalytic subunit)
- IL2 (interleukin 2)
- POLG2 (DNA polymerase gamma 2, accessory subunit)
- SMAD3 (SMAD family member 3)
- CCL22 (C-C motif chemokine ligand 22)
- RHO (rhodopsin)
- TGFB3 (transforming growth factor beta 3)
- RYR3 (ryanodine receptor 3)
- HLA-DRB3 (major histocompatibility complex, class II, DR beta 3)
- TLR10 (toll like receptor 10)
- COL4A3 (collagen type IV alpha 3 chain)
- COL4A5 (collagen type IV alpha 5 chain)
- HLA-DQB1 (major histocompatibility complex, class II, DQ beta 1)
- DAB2 (DAB adaptor protein 2)
- NFKBIL1 (NFKB inhibitor like 1)
- BTNL2 (butyrophilin like 2)
- TLR4 (toll like receptor 4)
- NDUFB3 (NADH:ubiquinone oxidoreductase subunit B3)
- TGFB2 (transforming growth factor beta 2)
- F3 (coagulation factor III, tissue factor)
- PTS (6-pyruvoyltetrahydropterin synthase)
- NDUFA9 (NADH:ubiquinone oxidoreductase subunit A9)
- MMP7 (matrix metallopeptidase 7)
- MYO5A (myosin VA)
- SLC19A3 (solute carrier family 19 member 3)
- CCR4 (C-C motif chemokine receptor 4)
- TLR9 (toll like receptor 9)
- PSMC4 (proteasome 26S subunit, ATPase 4)
- CCL17 (C-C motif chemokine ligand 17)
- ITPR1 (inositol 1,4,5-trisphosphate receptor type 1)
- NDUFAF5 (NADH:ubiquinone oxidoreductase complex assembly factor 5)
- AOX3P (aldehyde oxidase 3, pseudogene)
- COL4A4 (collagen type IV alpha 4 chain)
- DDX39A (DExD-box helicase 39A)
- SCGB1A1 (secretoglobin family 1A member 1)
- TNF (tumor necrosis factor)
- RYR2 (ryanodine receptor 2)
- MT-ATP6 (mitochondrially encoded ATP synthase 6)
- CCL2 (C-C motif chemokine ligand 2)
- TLR1 (toll like receptor 1)
- CD4 (CD4 molecule)
- CEL (carboxyl ester lipase)
- RYR1 (ryanodine receptor 1)
- TGFB1 (transforming growth factor beta 1)
- HLA-DRB1 (major histocompatibility complex, class II, DR beta 1)
- ANO6 (anoctamin 6)
- CRLS1 (cardiolipin synthase 1)
- FES (FES proto-oncogene, tyrosine kinase)
- KIR2DS5 (killer cell immunoglobulin like receptor, two Ig domains and short cytoplasmic tail 5)
- TLR2 (toll like receptor 2)
- IL7R (interleukin 7 receptor)
- MICA (MHC class I polypeptide-related sequence A)
